# GOBP_POSITIVE_REGULATION_OF_PROTEIN_LOCALIZATION_TO_NUCLEUS

Organism: Homo sapiens
Source: MSigDB 2026.2.Hs, GO biological process

positive regulation of protein localization to nucleus

Members (85):
- AKT1 (AKT serine/threonine kinase 1)
- BAG3 (BAG cochaperone 3)
- BMP4 (bone morphogenetic protein 4)
- CACNB4 (calcium voltage-gated channel auxiliary subunit beta 4)
- CARD10 (caspase recruitment domain family member 10)
- CCT2 (chaperonin containing TCP1 subunit 2)
- CCT3 (chaperonin containing TCP1 subunit 3)
- CCT4 (chaperonin containing TCP1 subunit 4)
- CCT5 (chaperonin containing TCP1 subunit 5)
- CCT6A (chaperonin containing TCP1 subunit 6A)
- CCT7 (chaperonin containing TCP1 subunit 7)
- CCT8 (chaperonin containing TCP1 subunit 8)
- CDH1 (cadherin 1)
- CDK1 (cyclin dependent kinase 1)
- CDK5RAP3 (CDK5 regulatory subunit associated protein 3)
- CDKN2A (cyclin dependent kinase inhibitor 2A)
- CHP2 (calcineurin like EF-hand protein 2)
- CREBBP (CREB binding lysine acetyltransferase)
- DMAP1 (DNA methyltransferase 1 associated protein 1)
- DTX3L (deltex E3 ubiquitin ligase 3L)
- ECT2 (epithelial cell transforming 2)
- EDN1 (endothelin 1)
- EFCAB7 (EF-hand calcium binding domain 7)
- EIF2AK3 (eukaryotic translation initiation factor 2 alpha kinase 3)
- EP300 (EP300 lysine acetyltransferase)
- F2 (coagulation factor II, thrombin)
- FAM170A (family with sequence similarity 170 member A)
- FERMT2 (FERM domain containing kindlin 2)
- FLNA (filamin A)
- HCLS1 (hematopoietic cell-specific Lyn substrate 1)
- HDAC3 (histone deacetylase 3)
- HSP90AA1 (heat shock protein 90 alpha family class A member 1)
- HYAL2 (hyaluronidase 2)
- INS (insulin)
- IPO5 (importin 5)
- IPO7 (importin 7)
- JAK1 (Janus kinase 1)
- JAK2 (Janus kinase 2)
- JUP (junction plakoglobin)
- KAT7 (lysine acetyltransferase 7)
- LAMTOR5 (late endosomal/lysosomal adaptor, MAPK and MTOR activator 5)
- LARP7 (La ribonucleoprotein 7, transcriptional regulator)
- LEP (leptin)
- LIMK2 (LIM domain kinase 2)
- MAVS (mitochondrial antiviral signaling protein)
- MCRS1 (microspherule protein 1)
- MEPCE (methylphosphate capping enzyme)
- NGFR (nerve growth factor receptor)
- NMD3 (NMD3 ribosome export adaptor)
- NPM1 (nucleophosmin 1)
- ORMDL3 (ORMDL sphingolipid biosynthesis regulator 3)
- PARK7 (Parkinsonism associated deglycase)
- PARP1 (poly(ADP-ribose) polymerase 1)
- PARP9 (poly(ADP-ribose) polymerase family member 9)
- PIK3R1 (phosphoinositide-3-kinase regulatory subunit 1)
- PIK3R2 (phosphoinositide-3-kinase regulatory subunit 2)
- PINX1 (PIN2 (TERF1) interacting telomerase inhibitor 1)
- PLK1 (polo like kinase 1)
- PPP3CB (protein phosphatase 3 catalytic subunit beta)
- PRKCD (protein kinase C delta)
- PRKD1 (protein kinase D1)
- PYHIN1 (pyrin and HIN domain family member 1)
- RAN (RAN, member RAS oncogene family)
- RBM22 (RNA binding motif protein 22)
- SESN2 (sestrin 2)
- SIGMAR1 (sigma receptor chaperone 1)
- SMAD3 (SMAD family member 3)
- TARDBP (TAR DNA binding protein)
- TCF7L2 (transcription factor 7 like 2)
- TCP1 (t-complex 1)
- TERT (telomerase reverse transcriptase)
- TESK1 (testis associated actin remodelling kinase 1)
- TFRC (transferrin receptor)
- TGFB1 (transforming growth factor beta 1)
- TGFB2 (transforming growth factor beta 2)
- TPR (translocated promoter region, nuclear basket protein)
- TRIM28 (tripartite motif containing 28)
- TYK2 (tyrosine kinase 2)
- UBR5 (ubiquitin protein ligase E3 component n-recognin 5)
- WWTR1 (WW domain containing transcription regulator 1)
- XBP1 (X-box binding protein 1)
- YAP1 (Yes1 associated transcriptional regulator)
- ZC3H12A (zinc finger CCCH-type containing 12A)
- ZIC1 (Zic family zinc finger 1)
- ZPR1 (ZPR1 zinc finger)

Exact source: GO:1900182
